Pou2f1 (POU domain, class 2, transcription factor 1)
Mus musculus, ChIP-Atlas target genes

Method: ChIP-seq peaks within 1 kb of the transcription start site, averaged over public experiments; at most 1,000 genes are listed

Genes ranked by mean peak score (1000):
Kdm2b, Phlpp1, Utp14b, Acsl3, Fbxo47, Polr2a, Rnf169, Fam219a, Dnai1, Esrra, Prkrip1, Fnbp4, Parp2, Sntb2, Ercc2, Plekhg2, Prrc2a, Rras2, Ell, Ints6, Garin5a, Emc10, Cables2, Pank4, Tef,
Srebf2, Tnrc6c, Zcwpw1, Mepce, Ahcy, Poldip3, Atp1b2, Cacfd1, Oaz2, Diaph1, Rras, Pknox1, Stat3, Ccdc107, Plppr2, Opa3, Numbl, Fkbp5, Sinhcaf, Gm2a, Wipi2, Osbpl2, Pim1, Psmb3, Crlf2,
Rapgef6, Hjurp, A730008H23Rik, Tubg1, Retreg3, Abtb2, Egln2, Dact3, Arpc5, Etv5, Actn4, Mrpl45, Slc3a2, Zfp263, Per2, Etfrf1, Dnai7, Sugp2, Armc6, Birc5, Nmt2, Rdm1, Orai1, Bcl2l12, Mtch2,
Il4ra, Uba3, Ralgapa2, Ccnt2, Gadd45a, Jag2, Wwc2, Asb1, Metap1, Fbxo48, Tet2, Alyref2, Nup107, Ahsa2, Atox1, Bcl9, Gdpgp1, Ep400, Cib1, Blvrb, Prdx3, Bcl10, Supt4a, Atf7ip, Ranbp3,
Ndel1, Strada, Mmd, Pkd1, Cyth1, Anapc4, Wdr20, Fam98a, Ubr4, Anxa5, 1810062G17Rik, Rps3, Chmp7, Nolc1, Gatd1, Phc2, Naa35, Tspan14, Gtpbp1, Oser1, Fzr1, Dhx37, Tax1bp3, Emc6, Micu1,
Ehd4, Eapp, Tpmt, Kdm1b, Mrps14, Dad1, Abhd4, Rock1, Mapk8, Slc22a5, Tmem123, Snx8, Prex1, Setx, Yars1, S100pbp, Ubald1, Usp12, Tsga10, Map4k4, Rad23b, Thra, Yif1b, Amz2, Zfp658,
H2bc4, H2ac6, Inpp5k, Slc19a2, Itprid2, Eloa, Gpr155, H3f3b, Jund, Ppp1cb, Plrg1, Arhgap12, Znrf3, Polm, Ocel1, Cdc42se2, Top1, Dynlt2a2, Dynlt2a3, Katna1, Pitpnb, Med6, Mief1, Pou2f1, Xpc,
Lsm3, Gmcl1, Usp32, Vamp1, Por, Chmp5, Bag1, Hmg20b, Spsb1, Uvssa, Abcf3, Ncapg2, Trim37, Sfxn2, Arl3, Specc1, Tmem41b, Mad2l1, Tcte3, Zdhhc20, Lonp1, Catsperd, Ermardl1, Zfp664, Ccdc92,
Usp28, Sde2, Orc4, Mbd5, Npm1, Blcap, Mindy2, Med16, Med26, Csnk1a1, Hibch, Cox18, Avl9, Ermardl2, Golga5, Psmb2, Abhd11, Spryd7, Cnnm4, Usp36, E2f3, Atp6v1c1, Gxylt1, Tspan13, Wdr45b,
Rgl1, Rad21, Adss, Cnot10, Vps26a, Mrpl17, Tbc1d1, Vkorc1l1, Sec23a, Lims1, Pim2, Tnfaip8, Pcgf3, Rffl, Pgam1, Parp6, Arid3b, Copg1, Zdhhc12, Rnf2, Bltp2, Birc6, Khdrbs1, Larp1b, Styxl1,
Mdh2, Grb2, Inpp5a, Nub1, Tnfaip1, Ift20, Dop1b, Rel, Clpx, Kremen1, Ift172, Morc3, Usp38, Shprh, Vamp3, Man1b1, Pop7, Nsun6, Lsm14b, Arl5b, Ntmt1, Nbeal1, G3bp2, Dpysl2, Uso1,
Rbx1, Gpatch8, Iqgap1, Fzd5, Rab3a, Get4, Usp20, Odc1, BC005624, Camsap1, Kctd12, Phf7, Bap1, Mmaa, Marf1, Pwp1, Iffo2, Rell1, Tln1, Creb3, Lgr4, Cic, Txnl4a, Naa12, Ppm1d,
Txndc11, Srf, Slc37a4, Kash5, Hs3st3b1, Rab22a, Fnbp1, Sp4, Prpsap2, Ikbip, Apaf1, Ccnt1, Ahcyl1, Cyrib, Nampt, Rps16, Ermard, Hspa2, Abcf1, Chaf1b, Ddb2, Casc3, Sec63, Sec61a1, Zfp408,
Thumpd3, Cant1, Fam220a, Zc3h18, Acsl1, Xrcc6, Nup50, Desi1, Naa40, Rab14, Mtch1, Htra2, Adpgk, Rab10, Slc25a11, Rnf167, Stau1, Mrpl10, Lrrc46, Mettl4, Ppp2ca, Hsdl2, Cfap97, Icmt, Zyg11b,
Tbc1d23, Ube2d3, Opn3, Hspa4, Fam76a, Slc35e1, Slc38a10, Afg3l2, Tmem116, Erp29, Atp11b, Dhcr7, Usp8, Tars3, Rnft1, Nadsyn1, Abhd18, Nup58, Fam193a, Dhx35, Tbc1d15, Fmnl3, Klhl36, Inpp4a, Eef1g,
Wdfy2, Atp6v0c, Prr14l, Ube2s, A130010J15Rik, Smndc1, Shmt1, Inpp5f, Abhd17a, Eif4ebp2, Rab3d, Rpl27a, Zfp28, Upf1, Dnajc13, Psmd8, Fbrsl1, Rab5c, Kifc5b, Cherp, Celf6, Smarca4, Mims2, Nup133, Arf1,
Cks2, Cbfa2t2, Bard1, Pcgf5, Slain2, Polk, Cert1, Rngtt, Phf12, Llgl2, Atf2, Slc18a1, Nedd9, Atp6v1b2, Ptpn4, Tti2, Heatr5b, Gpatch11, Pabpc1, Kifc1, Cfap20, Pnkd, Senp8, Myo9a, Larp4b,
Ypel3, Aph1a, Xpo5, Polh, Adam10, Tvp23b, Mta2, Tbc1d14, Pttg1ip, Limk2, AW549877, Mfsd8, Otud1, Abcb9, Psma2, Mrpl32, Nsf, Trappc2l, Galns, Mknk1, Oard1, Nfya, Vps29, Rad9b, Tut1,
Mtmr14, Rassf3, Cstf3, Abcf2, Get1, Serac1, Gtf2h5, Pias1, Nup214, Slc30a5, Tbc1d10b, Mylpf, Eif5a, Otud6b, Hdac5, H2ac19, H2ac18, Tollip, Ifnar1, Guk1, Pole4, Crtc1, Pex10, Pofut2, Ublcp1,
Fyco1, Trp53bp2, Herc4, Rer1, Morn1, Trappc2b, Dlx1, Kmt2a, Sertad2, Exosc5, Bckdha, Thap12, Anapc10, Abce1, Rrm2b, Cc2d1b, Eif4b, Limk1, Slc25a32, Dcaf13, Sptbn4, Rmnd1, Cdca4, Dcph1, Uspl1,
Gm27021, Emc8, Cox4i1, Sh3gl1, Uba6, Map4k1, Eif3k, Hinfp, Rab33b, Kctd9, Cdca2, Psmc4, Tomt, Sorbs1, Lamtor1, Mxd4, Clic4, Cs, Ing5, Wdr43, Lss, Lap3, Hsp90aa1, Brd10, Cdk11b,
Ano10, Raly, Zbed4, Napepld, Ddx10, Rps12, Dck, Afg2a, Nudt6, Rpia, Arf4, Pdk1, Cnot4, Vav2, Urb1, Nt5c3, Cdk4, Psmg1, Serp1, Eif2a, Dgke, Tram2, Pcmtd1, Ppme1, C2cd3,
Brpf1, Syf2, Isy1, Mettl8, Dcaf17, Snx3, Hgs, Arl16, Rab39a, Sympk, Foxa3, Ola1, Smg1, Nup54, Ppp4r4, Pld3, 2310022A10Rik, Utp3, Fbxw7, Myo10, Serf2, Atp7b, Alg11, Atp6v0d1, Mcfd2,
Urm1, Srrm1, Skap2, Crocc, Mycbp, Erlin2, Strn, Smc6, Gen1, Hibadh, Skic2, Nelfe, Rc3h1, Ilf3, Twf2, Cct2, Slc35a5, Npat, Atm, Atg3, Rab6a, Ubxn1, B3galnt2, Zfand6, Dynlt1b,
Mbd2, Phb1, Mafa, Fem1c, Tfg, Vma12, Poldip2, Gatd3a, Tmub2, Cdv3, Hexim2, Pbld2, Hnrnph3, Spg11, Gatad2a, Atg4d, Nat10, Ube4b, Trappc8, Ilrun, Gigyf2, Actr3, Gpatch2l, Map3k2, Chst12,
Tcaim, Ythdc1, Cenpu, Unk, Itsn1, Cryzl1, Kbtbd3, Aasdhppt, Mcoln1, Birc2, Rnf149, Cdc34, Ccsap, Eef2kmt, Acly, Bbln, Lonp2, Tcta, Rhoa, Pdia6, Mob4, Gtf2a1, Epb41l2, Btrc, Prdm4,
Ap2m1, Aasdh, Tmem259, Tpst2, Rab1a, Med31, 4930563E22Rik, Rab18, Eprs1, Map2k7, Arfgef2, Pold2, Thrap3, Anapc11, Alyref, Hint3, Gpn3, Fam216a, Sgo1, Mtmr12, Mapk9, Zfp512, Scrn3, Cirsr, Usp37,
Cnot9, Tmem87b, Nomo1, Mrpl49, Fau, B4galt1, Eif1, Cct8, Srrm2, Ctnnbip1, Gtf2e2, Fbxo31, Map3k14, Zfand1, Smad2, Ost4, Wdr77, Atp5pb, Svbp, Trappc9, Dennd4a, Caprin2, Mknk2, Tmem220, Sesn3,
Myo9b, Haus8, Ascc1, Anapc16, Ranbp2, Ncapg, Aftph, Ubap2l, Prelid3b, Ltap1, Vps13a, Ripk2, Pik3ca, Gpbp1, Rhpn2, Tmem19, Scaper, Cep55, Hormad2, Ccndbp1, Nemp1, Rab3ip, Krcc1, Med17, Itgb1bp1,
Cpsf3, Tmem198b, Dnajc14, Pkn2, Fam227b, Dtwd1, Nfxl1, Nptn, Cdkn2aip, Capza2, Atl2, Nup153, Chid1, Tmed5, Polr3h, Ccdc18, Rtf2, Tmem170b, Trmt2a, Ranbp1, Aatf, Abca5, Psmc6, Pcnx4, Zfp667,
Fam221a, Cltc, Cdc6, Als2, Tmem161b, Slc38a12, Nat9, Sh3bp4, Rpl27, Miip, Fv1, Gins2, Susd6, Psen2, Ndufa10, Aamp, Phb2, Emg1, Snrnp70, Senp2, Rfesd, Pdp1, Kctd5, Pgrmc2, Rbis,
Rpl23, Zc3h15, Lmnb1, Dbnl, Rgs9, Rnps1, Spata1, Gng5, Zbtb37, Add3, Coa6, H2ac25, Gtf3c2, Ndufb4, Asap3, Ulk1, Cmtr2, Mtfr1l, Ube4a, Ogfod3, Hexd, Ccser2, Ubac2, Plekhf2, Smyd4,
Rpa1, Eif3j2, Eif3j1, Prps1l3, Mipol1, Park7, Tmem167b, Rps6ka5, Lamtor3, Utp15, Ankra2, Prkab2, Sec31a, Sema3f, Tcp1, Mrpl18, Cul3, Selenoi, Casp8ap2, Arpc2, Rab3gap2, Zfp639, Cacybp, Mfn1, Stk38l,
Cep85, Akap1, Tctn1, Rpl31, Gk5, Ppp1ccb, Ppp1cc, Zfpl1, Txn2, Cdca5, Usp53, Tdp2, Acot13, Mlf2, Ppp1r21, Ddit3, Epg5, Eps15l1, Smarcc1, Mbtps1, Alg1, Akap10, Crk, Ehmt1, Clp1,
Atad1, Rbbp6, Heatr1, Aacs, Tspan17, Akt2, Prkar1b, Dnaaf5, Vapb, Dnajb9, Usp34, Tmem127, Ciao1, Abhd10, Kansl1l, Stxbp3, Esyt2, Dhdds, Hspbp1, Ergic2, Dnpep, Nadk, Ccne1, Srfbp1, Brf1,
Xpr1, Nfe2l2, Nudt9, Tomm20, Swi5, Ndrg3, Golga2, Tfam, Dnajc4, Senp3, Sgtb, Nln, Grpel2, Cep120, Srr, Smg6, Dazap2, Pcbp3, Mea1, Klhdc3, Wdr18, Eif2s1, Atp6v1d, Primpol, Mex3d,
Casp3, Akirin2, Pold4, Gna13, Wasl, Serinc5, Uchl5, Ro60, Smim14, Zfp473, Vrk3, Slc31a1, Fkbp15, Cuta, Uqcrq, Dhx33, Mbd4, Ift122, Bcl7b, Cars1, Sft2d2, Nxf1, Tasor2, Mob3a, Izumo4,
Capn7, Tmem126b, Slc25a40, Dbf4, Ctnnb1, Actl6a, Ssu72, Mesd, Sdhb, Fbxl3, Chrnb1, Cep295, Ccdc9, Rprd1a, Lcorl, Papss1, Timmdc1, Txnip, Atg16l1, Kcnab3, Tmem60, Poln, Phtf2, Mthfr, Haus3,
Clcn6, Prpf38a, Orc1, Dbi, 3110009E18Rik, Snd1, Ergic3, 6430550D23Rik, Zmym6, Fnip1, Ptpn23, Impa2, Hnrnpd, Edrf1, Zkscan6, P4ha1, Arpc5l, Chordc1, Ginm1, Ddx24, Rab8a, Irf2, Tiprl, Spa17, Siae,
Yipf5, Fancc, Lig4, Nop2, Pcna, Vps26c, Tgoln2, Tgoln1, Capzb, Ern1, Rpl37, Esd, 6430548M08Rik, Nrbf2, Psmd12, Atg5, Samhd1, Vps8, Spty2d1, Cenpc1, Clk4, BC049762, Mysm1, Npc2, Nfe2l1
